Organism: Rattus norvegicus
Source: Gene Ontology annotations
Aspect: molecular function
Evidence codes: IEA electronic annotation; IMP mutant phenotype; ISO sequence orthology; ISS sequence or structural similarity

Genes annotated directly (2):
- Casp3 (caspase 3): enables, IMP PMID:12492473
- Plaa: enables, ISS; IEA; ISO

GO term: phospholipase A2 activator activity
Binds to and increases the activity of the enzyme phospholipase A2.
Identifier: GO:0016005
Parent terms: is a phospholipase activator activity
